PLSCR1 (phospholipid scramblase 1)
Homo sapiens, ChEA3 tissue library, all tissues

Content: genes co-expressed with the factor in samples of this tissue

Co-expressed genes (300):
OAS1, EPSTI1, IFIT3, CMPK2, LAP3, PARP14, OASL, RSAD2, IFIT2, DTX3L, OAS2, MX1, IFIH1, RIGI, SQOR, DHX58, MX2, GBP1, RNF19B, TNFSF10, ETV7, SAMD9, IFITM3, LILRB2, DDX60L,
ISG20, NOD2, CASP5, PARP9, IFI35, IFIT1, IFI44, OAS3, HELZ2, RIPK2, PLAUR, TNFAIP2, CASP1, APOL6, SIGLEC1, TLR2, GSAP, GPR84, GBP2, FCER1G, SLAMF7, CD274, COXFA4L3, LILRB4, IFI16,
IFITM1, ICAM1, DDX60, CXCL11, RTP4, CASP4, IL15RA, STAT2, USP18, IL27, CCR5, B2M, LY96, SOD2, TRIM22, WARS1, CXCL10, RP2, BATF2, IFI6, IL1RN, TRIM25, SERPINB9, IFI44L, HCK,
IRF7, TAP1, NCF2, CD86, APOBEC3A, SP110, NAMPT, PSTPIP2, CCRL2, PIK3AP1, STX11, ACOD1, PILRA, ZC3H12A, HLA-DRB1, ADGRE2, APOL2, HLA-DRB5, PARP12, TLR8, IL10, S100A11, LYN, LITAF, C3AR1,
BCL3, ISG15, STAT1, PIK3R5, CLEC7A, NINJ1, TNFAIP8, CD40, HLA-DRA, NAMPTP1, SAMD9L, ACSL1, SOCS3, ZNFX1, TYMP, GSTO1, TDRD7, GBP4, CLEC4E, CMTM6, ATP6V0E1, MAP3K8, LILRB1, CTSS, GCH1,
PML, AQP9, HERC6, MYD88, LGALS9, AIF1, TRIM21, HLA-DMA, TLR4, RNF144B, TNFRSF1B, EIF2AK2, OSCAR, IGSF6, ZC3HAV1, IFNGR2, CCR1, PTGS2, SIGLEC9, NFKB1, AMPD3, TRAF1, IL10RA, TFEC, MS4A4A,
NPC2, LACTB, NMI, CER1, CCL2, TNIP1, EMILIN2, IRF9, IFNB1, TNF, IRAK2, LAT2, FLVCR2, LILRB3, IRAK3, GLIPR2, PFKFB3, GBP5, DRAM1, VNN1, GLRX, LILRA6, UBE2L6, CD68, SUSD6,
PSME2, PLEK, PLBD1, LILRA3, ADORA2A, IRF2, SLC15A3, IRF1, SP100, IFNGR1, MMP19, THEMIS2, SAMSN1, IL10RB, XAF1, NEURL3, BST2, TMEM106A, MYL12A, CD58, TBXAS1, ANKRD22, SDCBP, PHF11, FFAR3,
BCL2A1, HLA-DQB1, SLC31A2, IL6, IL1B, MS4A7, APOL3, IFI30, MOB3C, NIPAL4, GK, SOCS1, GNG10, SOCS2, CRLF2, ARPC3, CYBB, LCP2, LILRA5, IL3RA, FCGR1A, HLA-DPB1, ANXA4, RNF149, SAMHD1,
FCGR1CP, FCGR2C, CXCL8, TMEM35B, TNFSF13, IFI27, CD163, RAP2C, AOAH, CD1D, HLA-DRB3, TLR1, NPL, VAMP8, NBN, CD53, TNIP3, NLRC4, OSTF1, VRK2, MSC, SECTM1, HCAR2, CLEC4D, HLA-DPA1,
PARP10, ACOX3, FPR2, RHBDF2, UNC93B1, CD48, GPR132, FCGR1BP, TICAM1, SCPEP1, ZNRF2, FTL, KMO, CD74, PTAFR, NUMB, ERP27, GCA, C5AR1, NFKB2, SLC2A6, PSMB9, ABI1, IL1R2, ITGAX,
SFT2D1, CXCL16, SHFL, CHMP5, SAT1, ARPC5, CXCL1, ALOX5, SBNO2, C19orf38, LILRB5, NFKBIZ, PSME1, LBP, MNDA, LY86, IDO1, CCL3, RELB, CLEC12A, MRPL22, IL13RA1, CLCF1, TREX1, LAPTM4A
